Organism: Arabidopsis thaliana
Source: Gene Ontology annotations
Aspect: biological process
Evidence codes: IBA biological aspect of ancestor

Genes annotated directly (1):
- ABCD1 (peroxisomal ABC transporter 1): involved in, IBA

GO term: very long-chain fatty acid catabolic process
The chemical reactions and pathways resulting in the breakdown of a very long-chain fatty acid. A very long-chain fatty acid has an aliphatic tail containing more than 22 carbons.
Identifier: GO:0042760
Synonyms: very-long-chain fatty acid breakdown; very-long-chain fatty acid catabolic process; very-long-chain fatty acid catabolism; very-long-chain fatty acid degradation
Parent terms: is a very long-chain fatty acid metabolic process; is a fatty acid catabolic process
